Organism: Homo sapiens
Source: Harmonizome dataset HMDB Metabolites of Enzymes
Set type: metabolite
Association: protein-metabolite associations by manual literature curation
Measurement: association by literature curation

Genes (34):
MOGAT1, APOA1, PNLIPRP1, CES1, LIPC, PNLIPRP2, PNPLA4, APOB, APOA4, CPT2, CEL, PLB1, CETP, MOGAT3, LIPF, MOGAT2, SLC27A1, DGAT2, DGAT1, LPL, LIPA, CD36, P4HB, LIPG, APOE,
APOA5, PNLIP, MGLL, PNPLA3, CPT1A, CPT1B, APOC3, LIPE, MTTP

Gene set: TG(20:3n6/18:1(11Z)/20:4(5Z,8Z,11Z,14Z))
Link: http://www.hmdb.ca/metabolites/HMDB53762
